# trans-Golgi network transport vesicle

Organism: Canis lupus familiaris
Source: Gene Ontology annotations
Aspect: cellular component
Evidence codes: IBA biological aspect of ancestor; IEA electronic annotation

A vesicle that mediates transport between the trans-Golgi network and other parts of the cell.

Genes annotated directly (6):
- GOPC (golgi associated PDZ and coiled-coil motif containing): is active in, IBA | located in, IEA
- LOC100686869 (ras-related protein Rab-13-like): is active in, IBA
- RAB12 (RAB12, member RAS oncogene family): is active in, IBA
- RAB13 (RAB13, member RAS oncogene family): is active in, IBA
- SPG21 (SPG21 abhydrolase domain containing, maspardin): is active in, IBA | located in, IEA
- TGOLN2 (trans-golgi network protein 2): is active in, IBA | located in, IEA

Genes annotated directly: located in, IEA (5):
- SORT1 (sortilin 1)
- STEAP2 (STEAP2 metalloreductase)
- CLRN1 (clarin 1)
- ATP7A (ATPase copper transporting alpha)
- FURIN (furin, paired basic amino acid cleaving enzyme)

Further genes annotated to more specific terms (16):
AFTPH, AP1G2, AP1M2, AP1S1, AP1S2, AP4B1, CLBA1, CLTA, CLTB, CLTC, CLTCL1, LOC119868747, PHLPP2, RASSF9, SLC18A3, SYNRG

Identifier: GO:0030140
Synonyms: TGN transport vesicle; trans-Golgi network constitutive secretory pathway transport vesicle
Parent terms: is a Golgi-associated vesicle; is a transport vesicle; is a clathrin-coated vesicle
Child terms with annotated genes: trans-Golgi network transport vesicle membrane (16)
